Disease: Neurodegeneration with brain iron accumulation (NBIA)
Species: Homo sapiens
Database: DisGeNET, all sources
UMLS: C2931845
Class: Disease or Syndrome

Score 0.3 or more (2):
- WDR45 (WD repeat domain 45)
- PANK2 (pantothenate kinase 2)

Score 0.1 to 0.3 (2):
PLA2G6, C19orf12

Score below 0.1, mostly text-mined (36):
- FA2H (fatty acid 2-hydroxylase)
- PLB1 (phospholipase B1)
- PLA2G1B (phospholipase A2 group IB)
- YWHAZ (tyrosine 3-monooxygenase/tryptophan 5-monooxygenase activation protein zeta)
- ATP13A2 (ATPase cation transporting 13A2)
- FTL (ferritin light chain)
- COASY (Coenzyme A synthase)
- CP (ceruloplasmin)
- CRAT (carnitine O-acetyltransferase)
- SOD1 (superoxide dismutase 1)
- FBXO7 (F-box protein 7)
- PANK1 (pantothenate kinase 1)
- DCAF17 (DDB1 and CUL4 associated factor 17)
- C9orf72 (C9orf72-SMCR8 complex subunit)
- F5 (coagulation factor V)
- FXN (frataxin)
- GCH1 (GTP cyclohydrolase 1)
- GFER (growth factor, augmenter of liver regeneration)
- GJA1 (gap junction protein alpha 1)
- GLB1 (galactosidase beta 1)
- IGFALS (insulin like growth factor binding protein acid labile subunit)
- PRKN (parkin RBR E3 ubiquitin protein ligase)
- PLA2G4A (phospholipase A2 group IVA)
- PRPS1 (phosphoribosyl pyrophosphate synthetase 1)
- SGSH (N-sulfoglucosamine sulfohydrolase)
- SLC6A3 (solute carrier family 6 member 3)
- SPARC (secreted protein acidic and cysteine rich)
- TFRC (transferrin receptor)
- HSP90B2P (heat shock protein 90 beta family member 2, pseudogene)
- PRKRA (protein activator of interferon induced protein kinase EIF2AK2)
- SPAG9 (sperm associated antigen 9)
- PINK1 (PTEN induced kinase 1)
- DDHD1 (DDHD domain containing 1)
- REPS1 (RALBP1 associated Eps domain containing 1)
- SLC52A3 (solute carrier family 52 member 3)
- RAB39B (RAB39B, member RAS oncogene family)
